Gene set: regulation of peptidyl-tyrosine phosphorylation (GO:0050730)
Species: Danio rerio
Database: FishEnrichr library GO Biological Process 2018
Set type: genes annotated to a Gene Ontology biological process

Genes (13):
- ghra (growth hormone receptor a)
- smtla (somatolactin alpha)
- gh1 (growth hormone 1)
- efna5b (ephrin A5b)
- samsn1b (SAM domain, SH3 domain and nuclear localisation signals 1b)
- ghrb (growth hormone receptor b)
- il6st (interleukin 6 cytokine family signal transduce)
- lepr (leptin receptor)
- samsn1a (SAM domain, SH3 domain and nuclear localisation signals 1a)
- smtlb (somatolactin beta)
- socs1a (suppressor of cytokine signaling 1a)
- prnpb (prion protein b)
- vegfaa (vascular endothelial growth factor Aa)
